# epinephrine signaling pathway via adrenergic receptor beta

Organism: Rattus norvegicus
Source: Rat Genome Database Pathway Ontology annotations
Evidence codes: ISO sequence orthology

Epinephrine acts as a hormone and a neurotransmitter. It promotes various actions by signaling via various adrenergic receptors, G-protein coupled receptor type. The beta receptors couple to the Galphas subunit. Beta 2 receptor may also couple to Galphai.

Genes annotated directly (8):
- Gnas (GNAS complex locus): ISO PMID:19110970
- Adrb1 (adrenoceptor beta 1): ISO PMID:19110970
- Arrb1 (arrestin, beta 1): ISO PMID:18268361; ISO PMID:19229505
- Snx13 (sorting nexin 13): ISO PMID:17173929
- Adrb2 (adrenoceptor beta 2): ISO PMID:19110970
- Grk5 (G protein-coupled receptor kinase 5): ISO PMID:19110970; ISO PMID:19229505
- Grk2 (G protein-coupled receptor kinase 2): ISO PMID:19110970; ISO PMID:19229505
- Arrb2 (arrestin, beta 2): ISO PMID:18268361; ISO PMID:19229505

Identifier: PW:0000794
Parent terms: is a epinephrine signaling pathway
